muscle cell of lateral longitudinal muscle 1
Drosophila melanogaster, Alliance of Genome Resources curated wild-type expression

Any muscle cell (FBbt:00005074) that is part of some lateral longitudinal muscle 1 (FBbt:00058314).

Identifier: FBbt:00000481
Parent terms: is a longitudinal muscle cell; is a larval internal muscle cell; part of lateral longitudinal muscle 1
Child terms with annotated genes: muscle cell of mesothoracic lateral longitudinal muscle 1 (4); muscle cell of metathoracic lateral longitudinal muscle 1 (3); muscle cell of A1-7 lateral longitudinal muscle 1 (8)

Genes expressed here (3):
- Trap1 (Trap1): (embryonic stage 16, RNA in situ) PMID:10960787; (embryonic stage 15, RNA in situ) PMID:10960787; 1 more
- Kr (Kruppel): (embryonic stage 14, immunohistochemistry) PMID:10610031; (embryonic stage 15, immunohistochemistry) PMID:10610031
- vg (vestigial): (embryonic stage 15, immunohistochemistry) PMID:18987343; (embryonic stage 14, immunohistochemistry) PMID:18987343; 2 more

Further genes annotated to more specific terms (6):
Csp, Ip6k, kn, l(3)H94, nau, sd
